# NR1H3 (nuclear receptor subfamily 1 group H member 3)

Organism: Homo sapiens
Source: ChEA3 tissue library, endocrine glands
Content: genes co-expressed with the factor in samples of this tissue

Co-expressed genes (300):
ACADS, SURF1, EIF4EBP3, CFD, HMGCS2, MOGAT2, PRRT4, HPDL, EIF1P3, CALM2P3, RP11-342M1.7, CRLS1, DSG1, SRMS, LRRC31, MMEL1, MAEA, RP11-81M19.3, CCDC28A, TMEM230, RPS27P25, RPS6P22, PSCA, FMO4, ALG5,
NXPH4, AP000361.2, RP11-631M6.2, AP000797.2, DRAM2, NACA2, SLC25A28, EXOC3L1, ENTPD5, RP11-480N24.4, STX7, MTUS2, SLC38A4, HADH, ROPN1B, HSDL2, PDE1B, CTD-2521M24.13, RPL36AP40, RPL17P43, SLC44A4, MIIP, PRSS40A, GLP1R, ABHD14B,
ATP5MGP2, UCP2, CTNNA3, GRIK1, MED25, OR7E121P, PPIAP33, RASL11B, RPL23AP32, TRIM51BP, MAPK10, RP11-299L17.1, RPL7P10, RANP5, DPYSL4, ATP5MC1P7, PPIAP32, SIPA1, CTC-281F24.2, RETSAT, PGAP2, RPL31P49, RP11-440K22.1, LILRB3, ACADVL,
RP3-467N11.2, PSD, ANAPC4, NDUFC2, VILL, HSD11B2, FAHD2CP, WFDC5, TMEM14B, CRTAC1, GSTT1, RPS10P16, ACAA1, RPL18AP8, AC104978.1, OR7E91P, ACAD10, RIPK3, HLA-DMA, RPL23AP96, HHLA2, RP11-260N14.1, RP1-172H20.4, MRPL17, ARMC2,
CHADL, TRIM51EP, RP11-460G11.2, LRRC55, RP11-405A12.1, AOX2P, HMGN3, LILRB5, RPL31P33, HIBADH, UBA7, HMGN2P32, MRPS31, AP000354.2, SH3GL2, RPL7P33, FES, CTD-2022H16.3, AC092642.1, AZU1, RAC1P5, FBH1, RPS15AP40, RP11-365F18.1, FAM220CP,
RP11-445N18.3, CH17-13I23.3, MRPL27, FAM86C2P, PRTN3, HR, PARL, PLCB2, EFHB, POLR3GL, RPL32P28, ZNF830, RP11-819M15.2, ADARB2, ARPC3P2, CZIB, RPP25, RPS26P54, RP4-796I17.5, RP11-476M19.1, RPS2P48, GDF5, FAM220BP, PTRHD1, RPS15AP38,
RPL23AP80, AC072061.2, GSTK1, CES2, RPS20P14, DNAJB7, SPRR2A, PATL2, SLC25A3P1, XK, PPP1R14BP3, MT1B, HSPA8P16, CLDN8, CTD-2014N11.1, TRIM29, RP11-23F23.3, TEX264, RP11-302I18.1, POLR2F, ORMDL1, RP11-671E7.1, ZNF436, ALDOC, ASS1,
ZKSCAN7, RP11-618N24.1, TMEM218, SUPT4H1, RP11-162A23.5, RP11-467I20.3, COX6A1, SPRR2D, CXXC1P1, RP11-259P15.3, SUB1P3, MED4, RP11-283C24.2, CTD-2090I13.3, RP11-466F5.3, CPA2, PGAM3P, COX7A2P2, B3GALT4, CTD-2265D6.2, ALDH4A1, ACRV1, CTD-2347I17.1, ZFYVE28, ABCG5,
ACKR4, RPL38P4, SYT7, LGALS7, MARCHF11, CYP2D7, PRRT1, MT1H, MT1HL1, CTC-260E6.9, MED16, RPL26P37, GAGE2A, RPL7P7, RP11-507K13.6, MT-ND3, RPL31P63, HIGD1C, PSMC1P9, GAGE12F, GAGE12G, RP5-988G15.1, RPL23AP8, AC105399.2, RP11-256G5.1,
RPS13P2, RPL23AP17, RPF2P1, GSTM3, LCAT, YWHAEP5, RP11-768G7.1, APOBR, RP11-177A2.5, RP11-259P6.3, RBMS1P1, GOLGA6L11P, HMGB1P44, ARHGAP42, OR5AK1P, EDDM3B, RP11-545E8.1, RP11-296O14.1, DDX11L16, RP11-107C16.2, MTCYBP19, RP3-509I19.1, CNN2P8, OR13G1, RP11-520P18.1,
GABRG1, KCTD9P1, SPSB3, HMGN2P3, KCNK7, RP11-534L6.3, GAGE13, NDUFAF4P3, PCMTD1P1, ANGPTL6, SNRPC, FAM86B1, WBP4, LMO2, RP11-163G10.2, RP1-34B20.4, AC254788.1, MT2P1, AC004076.7, SLC39A5, ECT2L, SINHCAFP2, EIF3KP1, PET100, CTB-147C22.3,
ATP5MGP5, PGBD4P8, RP11-61G24.1, PTP4A1P4, OR7E108P, RPL17P1, DPAGT1, RP11-323I15.3, EIF1B, HSPE1P1, BARHL1, DYNLL1P6, RAC1P3, RPL7P15, RP11-126O22.10, URGCP, NDUFB9P2, DSTN, RTN4RL1, TRAF6P1, RP11-745O10.4, KB-1562D12.3, RMND1, KRTAP3-1, FAM229A
